Regulator: Wt1 (WT1 transcription factor)
Species: Mus musculus
Database: RegNetwork

Targets (24):
Slc22a8, Csf1, Slc22a6, Igf2, Glyat, Fhl2, Egr1, Cat, Bcl2, Amh, Trpv6, Nr5a1, Sox9, Mip, Spry1, Wtap, Podxl, Pax2, Areg, Pawr, Sdc1, Nr0b1, Il2rb, Nup210
